Organism: Mus musculus
Source: Enrichr library Allen Brain Atlas
Set type: genes expressed above or below the brain average in a brain structure
Resource: http://www.brain-map.org/

Up-regulated or higher (301):
A1bg, A1cf, Abca7, Abcc2, Abhd10, Abraxas2, Acrbp, Adamdec1, Adamts2, ADH1C, Agpat3, Agr3, Aldh16a1, Allc, Ankrd35, Ankrd55, Anln, Antkmt, Anxa4, Ap3s2, Apln, Armcx5, Armcx6, Atmin, Atp5pf,
Atp8a2, Atp8b1, Aurkb, Baz2b, Bcl10, Blmh, Bpifb1, Brca2, C10ORF88, C12ORF65, C1ORF233, C1ORF74, C1qb, Ca13, Cabp7, Cacng1, Calcb, Calhm4, Capn1, Cast, Ccdc127, Cdh23, Chaf1a, Chaf1b, Chrm2,
Clca2, Clcn5, Clec11a, Clic6, Col27a1, Coq7, Corin, Crebl2, Crebzf, Crip3, Crygn, Crygs, Cstb, Cyp2s1, Dach2, Dbh, Dcp1b, Ddt, Ddx47, Dguok, Dip2c, Dmp1, Dnlz, Dnpep, Dppa4,
Dtd1, E2f2, Edem1, Egf, Eif5a2, Elf4, Emilin2, Emx2, Eps8l1, Ermp1, Esrrb, Esrrg, Esyt1, Ethe1, Evpl, Exog, Exosc4, Fam124b, Fam78b, Fan1, Fbxo17, Fgf15, Fgfr1, Fgfr4, Fggy,
Fndc8, Frs3, Fstl1, Galntl5, Gbp2, Gcsh, Gem, Gfral, Ggct, Gjd4, Glp1r, Glrx5, Gls, Gmps, Gpha2, Gpr37, Gpr75, Grb7, Grhpr, Gsta3, Gtpbp8, Hddc2, Hecw1, Hmga1, Hmox1,
Hoxb13, Hsd17b7, Igsf10, Impg1, Insl6, Irx1, Irx2, Itgb5, Itpr3, Kank4, Kat5, Kcnj14, Kcnk18, KIAA1324L, Kif12, Kif26a, Krt16, Lctl, Ldlrap1, Lhx5, Lrrc27, Lrrc49, Lrrc69, M6pr, Mark4,
Mcm3, Metap1, Mfsd6l, Mkks, Mkrn2, Mrap2, Msh6, Msto1, Msx1, Mtap, Mthfsd, Myom3, NAT6, Ncf1, Ncoa4, Ndufb5, Neurod4, Nhlrc1, Nif3l1, Nlrx1, Nodal, Myc, Nol7, Nrbp1, Nsun4,
Nup210, Ocm, Odf4, Optn, Orai1, Orc3, Otor, P2rx6, P2ry14, Panx2, Pars2, Pcdhga2, Pcmtd1, Pdgfrl, Pdlim2, Pex14, Pfdn4, Pfkfb2, Pgghg, Pglyrp2, Pgm3, Pilrb1, Pirb, Pkmyt1, Pknox1,
Plac8, Pld1, Plg, Plxna3, Pnpo, Pon3, Ppcs, Ppp2r2b, Prodh2, Prss42, Prss56, Psmd5, Psmg2, Qprt, Rab30, Rabl2, Ramac, Rassf6, Rbm27, Rel, Rhbdd3, Rnd2, Rnf115, Rnf222, Rpgrip1l,
Rtn2, Ryk, S100b, S1pr3, Sarm1, Cd36, Sec24a, Sectm1b, Sema3b, Senp5, Serpina11, Spp1, Sgpp2, Shcbp1, Sipa1l2, Slbp, Slc18a3, Slc24a5, Slc36a4, Slc38a4, Slc45a3, Slc6a2, Sord, Spag4, Spsb2,
Sptlc3, St6galnac4, Steap4, Stk3, Stk32a, Sv2c, Sytl4, Taf13, TAS2R7, Tbc1d2b, Tbc1d4, Tbx15, Tbx21, Tbxas1, Tcn2, Tff3, Tgfb1i1, Thrsp, Tjp3, Tll1, Tm7sf2, Tmcc2, Tmem17, Tmprss12, Tonsl,
TPD52L3, Tph2, Trim8, Tsfm, Ttc9c, Ttf2, Tufm, Tyrp1, Ublcp1, Ufc1, Upf2, Upp2, Usp39, Usp50, Usp8, Vars1, Vsx2, Yars1, Yif1a, Zcchc17, Zcwpw1, Zfp217, Zfp521, Zfp689, ZNF384,
ZNF764

Down-regulated or lower (300):
Ehd2 Fbxl3 Drp2 Csf1r Spata2l Npy1r Gda Cldn19 Ddx4 Ascl2 Grin2b AKR1C4 Rbm14 Gpr26 Jph4 Nup35 Nat14 Mmd Slc52a2 C3ORF70 Cpne7 Cst5 Figla Dlk2 Pcdhga8
Tmem91 Anks1b Klk12 Kcnj9 Atxn1 C1qa Rasl11a Hmg20a Hoxa7 Clk4 Grk3 Nol4 Shisa7 Fkbp5 Yy1 Pcdh8 Arx Ubtd2 Lypd6 Rims3 Nek11 Unc13b Slc16a11 Nedd4l Tmod4
Cdh1 Gins2 Nr4a3 Bcl11b Pdxp Lpcat3 Pkhd1l1 Gabra4 Gnai1 Gpr33 Pcdha5 Abcc4 Pcgf2 Unk Id4 Ctxn1 Rccd1 Rarg Ap4s1 Efna2 Syngap1 Usp30 Six2 Rpn2 Gas7
Limd2 Trps1 Polq Pole Bag4 Xrcc1 Sel1l3 Ccdc73 Srrm4 Rims2 Cul4b Lamc1 Frmd6 Jund Sirpa Ccnb3 Kctd13 Arl4a Il22ra1 Wif1 Celf2 P2rx1 Spatc1 Srpk3 Iyd
Astn1 Or51b6 Dscaml1 Spmip8 Lhfpl2 Necab1 Tom1l1 Pdilt Kcne5 Sorcs2 Msl1 Glipr1l2 Slc10a1 Gpr146 Dsc3 Ajap1 Klf4 Pth1r Sprn Pcdhgb6 Rasal1 Zbtb37 Exoc3l2 Zfp41 Cdh4
Tnrc6c C1ORF95 Arhgap33 Ripor2 Pou5f2 Tub C11ORF91 Bmp2 Cxadr Mov10 Arl15 Lgals4 Gpr161 Noc4l Pcdhgb2 Txndc2 Kcnj4 Arhgap27 Ets2 Abcb7 Pkdrej Inpp5b Ptbp1 Egr1 Mical2
Popdc1 Rxfp3 Csf3r KIAA1107 Klf5 Ager Itm2c Srgap1 Cacna1h Sbf2 Trpc4 Cryzl1 Calb1 Gria2 C1qtnf4 Txn2 Tinagl1 Cry1 Lhx2 Hrh3 Golga4 Serp2 Calhm5 Zgpat Tnfrsf18
Taar9 Mtnr1b Itpka Lhx9 Syt16 Gal3st2 Gria1 KIAA2022 Pcdhgb5 Spib Gpr83 Lingo3 Fzd3 Slc22a1 Tnrc18 Ppp2cb Slc37a1 Pcdhga10 C15ORF41 Cdh19 Hdac2 Opn1mw Sox14 Ptpn2 Slc60a1
Malt1 Rapgefl1 Celf3 Leng8 Six3 Ccdc57 Cacna1g C7ORF31 Arg2 C1qc Ntsr2 Slc7a11 Kcnip2 Adam12 Ppic Cabp5 Lhx6 Pum2 Ccdc82 Cck Eif2ak1 Cnbp Foxd1 Synpr Mmp14
C10ORF54 Vax1 Pcdha4 Guf1 Nr1i2 Map3k15 Mas1 Pcdhga9 Cdk5 Runx3 Ccnc E2f5 Lratd1 Pde1a Plk5 Syt10 Top2b Unc5d Mef2c Camk2a Grik5 Kctd16 ZNF613 Pcdhgb4 Nr3c1
Rorb Cd44 Pcdhga4 Npas2 Igfbpl1 Cux2 Crispld1 Disp3 Rnf169 Ddx17 Tac1 Mid1 Hes5 Cdk5r1 Gnb4 Pcdhga12 Nckap1l Prkcg Pcdhgb7 Ctnnb1 Slc30a2 Ppp1r17 C9ORF142 E2f3 Btg2
Mpp2 Kcna5 Serpinb9 Chrm1 Zbtb8a Kirrel3 Pdzrn4 Mertk Trpc6 H2ac4 Elmo2 Ttpal C19ORF67 Atxn7 Pigw Astn2 Tnik Fam131a Epha4 Tmem121b Prr15l Clrn1 OR11L1 Pdzrn3 Prkca

Set: Pons, motor related
